# SPRYD7

Organism: Homo sapiens
Source: miEAA, miRTarBase mature

microRNAs (2):
hsa-let-7b-5p, hsa-miR-151a-3p
